COP9 signalosome
Arabidopsis thaliana, Gene Ontology annotations

A protein complex that catalyzes the deneddylation of proteins, including the cullin component of SCF ubiquitin E3 ligase; deneddylation increases the activity of cullin family ubiquitin ligases. The signalosome is involved in many regulatory process, including some which control development, in many species; also regulates photomorphogenesis in plants; in many species its subunits are highly similar to those of the proteasome.

Identifier: GO:0008180
Synonyms: COP9 complex; CSN
Parent terms: is a nuclear protein-containing complex
Aspect: cellular component
Evidence codes: IBA biological aspect of ancestor; IDA direct assay; IEA electronic annotation; IPI physical interaction; TAS traceable author statement

Genes annotated directly (12):
- AT3G12850 (COP9 signalosome complex-related / CSN complex-like protein): part of, IBA
- COP13 (Proteasome component (PCI) domain protein): part of, TAS PMID:11019806; IBA
- COP8 (Proteasome component (PCI) domain protein): part of, IDA PMID:10521526; IPI with FUS5, FUS6, COP9 PMID:10521526; TAS PMID:11019806; IBA; 1 more
- COP9 (COP9 signalosome, subunit CSN8): part of, TAS PMID:11019806; IDA PMID:8689678; IEA
- CSN5A (COP9 signalosome 5A): part of, TAS PMID:11019806; IBA
- CSN5B (COP9-signalosome 5B): part of, TAS PMID:11019806; IBA
- CSN6A (COP9 signalosome subunit 6A): part of, TAS PMID:11019806; IEA; IBA
- CSN6B (COP9 signalosome subunit 6B): part of, IEA; IBA
- EIF3E (eukaryotic translation initiation factor 3E): part of, IPI with FUS5 PMID:11029466
- FUS12 (proteasome family protein): part of, TAS PMID:11019806; IBA
- FUS5 (Proteasome component (PCI) domain protein): part of, TAS PMID:11019806; IBA
- FUS6 (COP9 signalosome complex subunit 1): part of, TAS PMID:11019806; IDA PMID:9723217; IBA
